Organism: Caenorhabditis elegans
Source: WormBase development annotations

Genes expressed at this stage: WBPaper00040986 (56):
- gadr-1 (pseudo)
- ceh-41 (Homeobox domain-containing protein)
- mnm-2 (Zinc finger protein mnm-2)
- dhhc-10 (Palmitoyltransferase)
- pgp-3 (Multidrug resistance protein pgp-3)
- nhr-68 (NR LBD domain-containing protein;Nuclear hormone receptor family member nhr-68)
- elt-1 (GATA-type domain-containing protein;Transcription factor elt-1)
- dsl-1 (Delta-like protein dsl-1)
- ttx-3 (LIM/homeobox protein ttx-3)
- pha-4 (Defective pharyngeal development protein 4)
- sdz-28 (BTB domain-containing protein)
- swsn-7 (ARID domain-containing protein;SWI/SNF chromatin remodeling complex subunit swsn-7)
- ges-1 (Gut esterase 1)
- pal-1 (Homeobox protein pal-1)
- cep-1 (Transcription factor cep-1)
- attf-4 (AT hook-containing protein attf-4)
- madf-10 (MADF domain-containing protein)
- tps-2 (Alpha,alpha-trehalose-phosphate synthase;Trehalose-6-phosphate phosphatase C-terminal domain-containing protein)
- ceh-16 (Homeobox protein engrailed-like ceh-16)
- lsy-27 (Zinc finger protein lsy-27)
- alr-1 (Homeobox ARX homolog alr-1)
- glp-1 (glp-1/Notch intracellular domain)
- tbx-8 (T-box transcription factor tbx-8)
- rad-54.L2 (Helicase ARIP4;Helicase ATP-binding domain-containing protein)
- C50F7.5 (Basic proline-rich protein)
- ama-1 (DNA-directed RNA polymerase II subunit RPB1)
- myrf-2 (Myelin regulatory factor homolog 2, N-terminal)
- zip-8 (bZIP transcription factor 8)
- nhr-25 (Nuclear hormone receptor family member nhr-25)
- elt-6 (Transcription factor elt-6)
- saeg-2 (Suppressor of activated egl-4 protein 2)
- ceh-43 (Homeobox domain-containing protein;Homeobox protein ceh-43)
- rbm-26 (C3H1-type domain-containing protein;RRM domain-containing protein)
- F21D5.9 (C2H2-type domain-containing protein)
- die-1 (C2H2-type domain-containing protein)
- lin-26 (Transcription factor lin-26)
- mab-5 (Homeobox protein mab-5)
- ceh-6 (Homeobox protein ceh-6)
- nhr-49 (NR LBD domain-containing protein;Nuclear hormone receptor family member nhr-49)
- sup-37 (C2H2-type domain-containing protein)
- eor-1 (C2H2-type domain-containing protein;Zinc finger protein)
- C25D7.10 (TPT domain-containing protein)
- cdc-5L (Cell division cycle 5-like protein)
- moe-3 (CCCH-type zinc finger protein moe-3)
- nhr-171 (Nuclear receptor domain-containing protein)
- nhr-69 (Nuclear hormone receptor family member nhr-69)
- lin-39 (Homeobox protein lin-39)
- egl-5 (Homeobox protein egl-5)
- unc-130 (Forkhead box protein unc-130)
- cnd-1 (Neurogenic differentiation factor 1)
- egl-27 (Egg-laying defective protein 27;GATA-type domain-containing protein)
- nhr-23 (Nuclear hormone receptor family member nhr-23)
- ceh-21 (Homeobox protein ceh-21)
- R144.3 (C2H2-type domain-containing protein)
- fkh-4 (Forkhead box protein fkh-4)
- nfyb-1 (Nuclear transcription factor Y subunit nfyb-1)

Life stage: 519 min post first-cleavage Ce
The time period encompassing the 519th minute post first cleavage at 20 Centigrade with respect to Sulston's lineage tree.
Identifier: WBls:0000630
Parent terms: is a occurrent; is a C. elegans life stage occurring during 2-fold embryo; part of 2-fold embryo Ce
